# RASA1

Organism: Homo sapiens
Source: Harmonizome dataset Pathway Commons Protein-Protein Interactions
Set type: interacting protein
Association: protein-protein associations from low-throughput or high-throughput protein-protein interaction data
Measurement: association by data aggregation

RAS p21 protein activator (GTPase activating protein) 1. The protein encoded by this gene is located in the cytoplasm and is part of the GAP1 family of GTPase-activating proteins. The gene product stimulates the GTPase activity of normal RAS p21 but not its oncogenic counterpart. Acting as a suppressor of RAS function, the protein enhances the weak intrinsic GTPase activity of RAS proteins resulting in the inactive GDP-bound form of RAS, thereby allowing control of cellular proliferation and differentiation. Mutations leading to changes in the binding sites of either protein are associated with basal cell carcinomas. Mutations also have been associated with hereditary capillary malformations (CM) with or without arteriovenous malformations (AVM) and Parkes Weber syndrome. Alternative splicing results in two isoforms where the shorter isoform, lacking the N-terminal hydrophobic region but retaining the same activity, appears to be abundantly expressed in placental but not adult tissues. [provided by RefSeq, May 2012] (NCBI Entrez Gene Database, 5921)

Genes (154):
PAG1, PDGFA, AKT1, AURKA, FER, PRKCA, SPRY3, HSPD1, SOCS3, PRKCZ, ABI1, PLCG1, BDNF, KHDRBS1, RAB5A, SRC, BBS10, PRKD3, TEK, PDGFB, CD79B, PDGFRB, FYB1, NTRK2, CSF1R,
PRKCB, ANXA6, STAU1, RAB11B, BCR, PRKD2, ERBB2, ARHGAP5, NCK1, PRKCI, ANGPT4, CD79A, SPRY2, TRMT2A, KRAS, NCK2, PRKCE, CAPNS1, FLT1, NTRK1, LCK, RAF1, SYK, IKZF3, LYN,
SPSB1, PDGFD, TSC1, SDC2, SPRY4, HNF4A, LTK, PRKCH, FES, SOCS1, RHOC, RHOB, PDE6D, ARHGAP1, ANGPT1, KDR, SOS1, PRKD1, GRAP2, MAP4K4, IGF1R, VEGFB, CAV2, EPHB3, CRKL,
SPRY1, RAP1A, PTK2B, CRK, SLC9A2, APP, MAGI1, DNAJA3, FCGR2B, CASP3, PXN, AKT2, GAB1, EIF1, AR, PRKCQ, NTRK3, MRAS, CSK, YES1, EZH2, PRKCD, PIK3R1, SPHK1, NGF,
ZAP70, WWP1, DOK1, ZNF579, UBC, DOK4, HRAS, CAV1, SHC1, HTT, HCK, EGFR, LCP2, GRB2, INSR, DUSP1, ABL1, MET, PRKCG, EPHB2, ARHGAP35, RRAS2, RACK1, XRCC6, AFAP1L2,
MAPK8, FYN, NTF3, ATF7, RRAS, KIT, DLC1, EEF1A1, SERPINA4, ERBB4, PDGFRA, PTPRC, DOK2, AKT3, NRAS, CD5, WWP2, BIRC5, PDGFC, RERG, ERBB3, AURKB, SOS2, RHOA, EPHA2,
G3BP1, CASP7, SYN1, NTF4

Link: http://www.ncbi.nlm.nih.gov/gene/5921
